Organism: Homo sapiens
Source: Enrichr library Rare Diseases AutoRIF Gene Lists
Set type: genes associated with a disease
Resource: https://amp.pharm.mssm.edu/geneshot/

Genes (49):
ABO, APC, APOB, BOLL, C3, C4A, C4B, CA2, CAPS, CAPS2, CD5, CD52, CGA, COIL, CRP, CYP3A4, CYP3A5, F2, F5, F9, FDPS, FGA, FGB, FGG, FHL1,
FHL2, FHL3, GAA, HFE, IL2RA, INSC, KIT, KY, LYST, MTHFR, NLRP3, PIP, PLG, PRF1, SCT, STX11, TAT, TBCD, TG, TTPA, TYR, UNC13B, UNC13D, VWF

Gene set: Hypofibrinogenemia familial
